# mmu-miR-145a-5p

Organism: Mus musculus
Source: Enrichr library miRTarBase 2017
Set type: experimentally supported targets of a microRNA
Resource: http://mirtarbase.mbc.nctu.edu.tw/

Genes (36):
- Acvr1b (activin A receptor, type 1B)
- Ank1 (ankyrin 1, erythroid)
- Camk2d (calcium/calmodulin-dependent protein kinase II, delta)
- Cbfb (core binding factor beta)
- Ccnd2 (cyclin D2)
- Cdc14b (CDC14 cell division cycle 14B)
- Celsr2 (cadherin, EGF LAG seven-pass G-type receptor 2)
- Chrnb4 (cholinergic receptor, nicotinic, beta polypeptide 4)
- Cog7 (component of oligomeric golgi complex 7)
- Crem (cAMP responsive element modulator)
- Dusp18 (dual specificity phosphatase 18)
- Exoc8 (exocyst complex component 8)
- Fbxl17 (F-box and leucine-rich repeat protein 17)
- Foxj3 (forkhead box J3)
- Foxo1 (forkhead box O1)
- H3c3 (H3 clustered histone 3)
- Hoxa9 (homeobox A9)
- Irs1 (insulin receptor substrate 1)
- Klf4 (Kruppel-like transcription factor 4 (gut))
- Klf5 (Kruppel-like transcription factor 5)
- Kras (Kras proto-oncogene, GTPase)
- Lamp2 (lysosomal-associated membrane protein 2)
- Maoa (monoamine oxidase A)
- Nr4a2 (nuclear receptor subfamily 4, group A, member 2)
- Pacs2 (phosphofurin acidic cluster sorting protein 2)
- Pramel12 (PRAME like 12)
- Prkce (protein kinase C, epsilon)
- Rreb1 (ras responsive element binding protein 1)
- Slc7a14 (solute carrier family 7 (cationic amino acid transporter, y+ system), member 14)
- Sox9 (SRY (sex determining region Y)-box 9)
- Sp7 (Sp7 transcription factor 7)
- Tgfb2 (transforming growth factor, beta 2)
- Thrb (thyroid hormone receptor beta)
- Tmod3 (tropomodulin 3)
- Utp23 (UTP23 small subunit processome component)
- Zbtb10 (zinc finger and BTB domain containing 10)
